Transcription factor: MAFG (MAF bZIP transcription factor G)
Species: Homo sapiens
Database: ChEA3 tissue library, innate immunity
Content: genes co-expressed with the factor in samples of this tissue

Co-expressed genes (300):
FLCN, RYBP, RRAGC, LATS2, MAFK, SNX16, TJAP1, RP11-456P18.2, YRDC, BRPF3, SCML1, RHEB, CRLF1, SNAPC1, AMPD3, RNF185, YTHDF3, RABGEF1, SNX9, DNAJB6, ATP6V1C1, FKRP, TLNRD1, YTHDF1, CCDC17,
BAG3, IRAK2, THAP1, TNFRSF10D, CTD-2666L21.1, WDR20, ETF1, CEP170B, STX3, CDK3, IER3, GARIN1A, FAM107B, RAB7A, SRC, ETS2, GET4, ARL8B, AMMECR1L, IER5, MAP1LC3B, ZNF654, IP6K1, TMEM81, MAP2K3,
TICAM1, MTCH1, EIF1B, FNDC7, CRY1, RAB5A, NFE2L2, PIM3, MMP19, WTAP, PLEKHM2, WASHC2A, CEBPB, PLK3, ZFYVE28, UBAP1, GMEB2, TOP1, CACTIN, SIRT1, AC010980.2, SBNO2, TP53BP2, RP11-61N20.3, ELL2,
NFKB2, HPX, MRPS31P2, SERPINB2, PPP4R1L, ANKLE2, RAB35, E2F6, SLC25A44, TRIM75, DNAJC27, INSIG1, HNRNPCP1, SNIP1, RNF10, RPRD1B, USP12, WASHC2C, MAGEB17, SIK3, RAB21, NFKBIB, GPR3, BAAT, PHRF1,
C2orf66, CH17-472G23.4, TNIP2, CANT1, LRP12, GCLM, MYH2, KCMF1, SMURF1, FBXL12, SQSTM1, CYTH3, PPIF, TGIF1, ADORA2A, PBX4, SPATA2, CC2D1B, TEX10, ZNF211, GOLGA6A, TBC1D22B, BRD1, ZC3H12A, SCAF4,
HSPA6, GSK3A, PDE4DIP, SUPT6H, MRPS15P1, WI2-1896O14.1, SLCO4A1, AOC2, ELL, ZNF513, ARFGAP3, PLAUR, RP11-35N6.6, STK40, CXCL8, PTP4A2P1, ZNF746, ANKRD31, PIK3R5, PPP2R2A, RP11-2C24.5, SMIM3, RP11-443P15.2, LSMEM1, NINJ1,
MB21D2, ICAM1, PPTC7, RP11-779O18.2, TAF13, FGF18, AKAP17A, BTBD7, RPS15AP36, TUFT1, SGPP2, NPTN, KLHL21, RUSC2, TNFRSF10B, UBE2Q1, ATXN1L, RPSAP44, GPR137B, IPPK, GAGE10, EWSR1, RNF145, DVL1, NUTM2F,
KMO, PRKAG2, DLX2, OVGP1, ATF4, RBBP6, MAMLD1, CHRNA10, SAV1, AFF4, BTG3, TJP2, TRIM64EP, C1orf116, HSFY3P, DNAJA1, SLC25A34, ANKRD26P1, DYRK3, REXO1, ARL8A, MLLT6, MED15, CHST7, DOT1L,
MSANTD3, ZSWIM8, GPAT4, TRIM64, TBCAP3, PPP2R2D, SOD2, KANK1, POU1F1, BAHD1, SLC43A3, SLC25A33, SERPINB8, IKZF5, ABCF1, OOSP1, NPY1R, SOCS3, RP11-465B22.3, HGS, EREG, CWC25, IL6R, NAALAD2, FNIP2,
ATF3, ZNF317, PNP, FOSL1, CREBRF, SLC6A13, GHC-602D8.2, NPIPB7, STX4, EHD1, ELOVL7, RP11-106M3.2, AURKC, SMOX, TPRA1, LRRFIP2, IRS4, ZNF598, CLK2, SENP3-EIF4A1, BTBD19, CNTF, IL4R, SSXP10, COQ10B,
TPTE2, BCL3, WHRN, CHMP4B, PFKFB3, HAO2, SRRT, SPINDOC, LAMTOR3, CDKN1A, SIRT7, TNFAIP8, ACTN2, CXCL2, SNN, SLC19A2, ZFYVE1, EMD, VPS37C, CHERP, ABCC1, NFKBIA, SLC25A31, DNAJB9, PSPC1,
MED26, DNAJC8, TMEM185B, PCDH19, TRIP10, SPTY2D1, PDGFB, RRN3, IL31, SMAD7, CTDP1, IL1B, ATXN7L2, TRMT5, GORAB, SRF, KBTBD2, FAM222A, TNFRSF1B, DNAJC25, SOST, PCF11, RP11-321N4.5, SLC25A52, RELA
